# thiosulfate-cyanide sulfurtransferase activity

Organism: Schizosaccharomyces pombe
Source: Gene Ontology annotations
Aspect: molecular function
Evidence codes: IBA biological aspect of ancestor; IEA electronic annotation; ISO sequence orthology

Catalysis of the reaction: thiosulfate + hydrogen cyanide = thiocyanate + sulfite + 2 H+.

Genes annotated directly (3):
- rdl2 (thiosulfate sulfurtransferase Rdl2): enables, IEA; IBA
- tum1 (thiosulfate sulfurtransferase Tum1): enables, ISO
- uba42 (thiosulfate sulfurtransferase): enables, IBA

Identifier: GO:0004792
Parent terms: is a sulfurtransferase activity
